# regulation of chondrocyte development

Organism: Sus scrofa
Source: Gene Ontology annotations
Aspect: biological process
Evidence codes: IEA electronic annotation

Any process that modulates the rate, frequency, or extent of the process whose specific outcome is the progression of a chondrocyte over time, from its commitment to its mature state. Chondrocyte development does not include the steps involved in committing a chondroblast to a chondrocyte fate.

Genes annotated directly (2):
- RFLNB (refilin B): involved in, IEA
- RFLNA (refilin A): involved in, IEA

Further genes annotated to more specific terms (1):
SMAD7

Identifier: GO:0061181
Parent terms: is a regulation of chondrocyte differentiation; is a regulation of cell development
Regulates: regulates chondrocyte development
Child terms with annotated genes: negative regulation of chondrocyte development (2); positive regulation of chondrocyte development (1); regulation of chondrocyte hypertrophy (1)
